# positive regulation of retrograde transport, endosome to Golgi

Organism: Canis lupus familiaris
Source: Gene Ontology annotations
Aspect: biological process
Evidence codes: IEA electronic annotation

Any process that activates or increases the frequency, rate or extent of retrograde transport, endosome to Golgi.

Genes annotated directly (1):
- EIPR1 (EARP complex and GARP complex interacting protein 1): involved in, IEA

Identifier: GO:1905281
Synonyms: positive regulation of retrograde (endosome to Golgi) transport; up regulation of retrograde (endosome to Golgi) transport; up regulation of retrograde transport, endosome to Golgi; up-regulation of retrograde (endosome to Golgi) transport; up-regulation of retrograde transport, endosome to Golgi; upregulation of retrograde (endosome to Golgi) transport
Parent terms: is a positive regulation of intracellular transport; is a regulation of retrograde transport, endosome to Golgi
Regulates: positively regulates retrograde transport, endosome to Golgi
